preribosome, large subunit precursor
Sus scrofa, Gene Ontology annotations

A preribosomal complex consisting of 27SA, 27SB, and/or 7S pre-rRNA, 5S rRNA, ribosomal proteins including late-associating large subunit proteins, and associated proteins; a precursor of the eukaryotic cytoplasmic large ribosomal subunit.

Identifier: GO:0030687
Parent terms: is a preribosome
Child terms with annotated genes: Noc1p-Noc2p complex (1); Noc2p-Noc3p complex (1)
Aspect: cellular component
Evidence codes: IBA biological aspect of ancestor; IEA electronic annotation

Genes annotated directly (3):
- BOP1 (BOP1 ribosomal biogenesis factor): part of, IBA; IEA
- PES1 (pescadillo ribosomal biogenesis factor 1): part of, IEA
- WDR12 (WD repeat domain 12): part of, IBA; IEA

Genes annotated directly: part of, IBA (13):
A0A8W4FC26 DDX54 EBNA1BP2 FTSJ3 MAK16 MRTO4 NIP7 NSA2 PPAN RPF1 RRS1 WDR74 ZNF622

Further genes annotated to more specific terms (1):
- PERM1 (PPARGC1 and ESRR induced regulator, muscle 1)
